# glottis squamous cell carcinoma

Organism: Danio rerio
Source: Alliance of Genome Resources disease annotations
Evidence codes: IEA electronic annotation

A squamous cell carcinoma that is located in the glottis.

Associated genes (1):
- wrap53 (WD repeat containing, antisense to TP53): marker via orthology, IEA based on WRAP53 (Hsa)

Identifier: DOID:7031
Synonyms: epidermoid carcinoma of the glottis; squamous cell carcinoma of glottis
Parent terms: is a glottis carcinoma; is a Aerodigestive Tract Squamous Cell Carcinoma
